Organism: Caenorhabditis elegans
Source: WormEnrichr library GO Biological Process AutoRIF
Set type: genes linked to the term through PubMed papers that mention both

Genes (20):
cash-1 cdc-42 cyk-4 dyn-1 ect-2 gck-1 let-502 mtd-1 nmy-2 ooc-3 ooc-5 pal-1 par-3 par-6 pkc-3 rack-1 rga-3 rga-4 rho-1 skn-1

Gene set: establishment of protein localization to membrane (GO:0090150)
